Organism: Danio rerio
Source: Gene Ontology annotations
Aspect: biological process
Evidence codes: IGI genetic interaction; IMP mutant phenotype

Genes annotated directly (5):
- ltbp3 (latent transforming growth factor beta binding protein 3): acts upstream of or within, IMP PMID:21623370
- acana (aggrecan a): acts upstream of or within, IMP PMID:28986054
- popdc1 (popeye domain cAMP effector 1): acts upstream of or within, IMP PMID:32843646
- piezo2a (piezo-type mechanosensitive ion channel component 2a): acts upstream of or within, IMP PMID:32251670
- cyp26a1 (cytochrome P450 family 26 subfamily A member 1): acts upstream of or within, IGI with ZFIN:ZDB-MRPHLNO-070410-6, ZFIN:ZDB-MRPHLNO-131002-1 PMID:27893754

GO term: outflow tract morphogenesis
The process in which the anatomical structures of the outflow tract are generated and organized. The outflow tract is the portion of the heart through which blood flows into the arteries.
Identifier: GO:0003151
Parent terms: is a anatomical structure morphogenesis; part of heart morphogenesis
